syndromic complex neurodevelopmental disorder
Homo sapiens, GenCC gene-disease validity submissions

Identifier: MONDO:0800439

Genes (22):
- ZFHX3 (zinc finger homeobox 3): strong (autosomal dominant, Broad Center for Mendelian Genomics) PMID:29718741 PMID:38412861
- PAN2 (poly(A) specific ribonuclease subunit PAN2): moderate (autosomal recessive, ClinGen) PMID:24872509 PMID:35304602
- ZMYM2 (zinc finger MYM-type containing 2): definitive (autosomal dominant, ClinGen) PMID:32891193 PMID:37383123
- FBRSL1 (fibrosin like 1): moderate (autosomal dominant, Broad Center for Mendelian Genomics) PMID:32424618
- ZMYND8 (zinc finger MYND-type containing 8): definitive (autosomal dominant, ClinGen) PMID:31981491 PMID:33057194
- ZMYND11 (zinc finger MYND-type containing 11): definitive (autosomal dominant, ClinGen) PMID:22542183 PMID:25217958
- ZFHX4 (zinc finger homeobox 4): strong (autosomal dominant, ClinGen) PMID:21802062 PMID:39320016
- MYT1L (myelin transcription factor 1 like): definitive (autosomal dominant, ClinGen) PMID:23033978 PMID:25232846
- BRPF1 (bromodomain and PHD finger containing 1): definitive (autosomal dominant, ClinGen) PMID:27939639 PMID:34485298
- ZBTB11 (zinc finger and BTB domain containing 11): definitive (autosomal recessive, ClinGen) PMID:29893856 PMID:31130284
- SETD5 (SET domain containing 5): definitive (autosomal dominant, ClinGen) PMID:24680889 PMID:25138099
- NFIB (nuclear factor I B): definitive (autosomal dominant, ClinGen) PMID:15632069 PMID:30388402
- THAP12 (THAP domain containing 12): limited (autosomal recessive, Broad Center for Mendelian Genomics)
- RNU4-2 (RNA, U4 small nuclear 2): strong (autosomal dominant, Broad Center for Mendelian Genomics) PMID:38645094
- QRICH1 (glutamine rich 1): definitive (autosomal dominant, ClinGen) PMID:28692176 PMID:30281152
- AFG2A (AAA ATPase AFG2A): definitive (autosomal recessive, ClinGen) PMID:26299366 PMID:29343804
- TRPM3 (transient receptor potential cation channel subfamily M member 3): definitive (autosomal dominant, ClinGen) PMID:31278393 PMID:34074259
- ANKRD17 (ankyrin repeat domain 17): definitive (autosomal dominant, ClinGen) PMID:33909992
- TRAF7 (TNF receptor associated factor 7): definitive (autosomal dominant, ClinGen) PMID:29961569 PMID:32376980
- TRA2B (transformer 2 beta homolog): definitive (autosomal dominant, ClinGen) PMID:36549593 PMID:37958557
- ASH1L (ASH1 like histone lysine methyltransferase): definitive (autosomal dominant, ClinGen) PMID:23033978 PMID:28191889
- TBCK (TBC1 domain containing kinase): definitive (autosomal recessive, ClinGen) PMID:27040691 PMID:29283439
